# ZBTB44 (zinc finger and BTB domain containing 44)

Organism: Homo sapiens
Source: ChEA3 tissue library, urinary
Content: genes co-expressed with the factor in samples of this tissue

Co-expressed genes (300):
FBXL4, POLI, MKLN1, MYO9A, CHD9, PCMTD1, TOGARAM1, SPG11, NAPEPLD, DDX6, SP1, PPM1A, ZNF292, KLHL24, SOS2, ATF7IP, CARF, SNX13, KANSL1L, ARHGAP12, MLH3, SCAF11, AKAP11, PIK3C2A, UBR2,
NCOA2, STON2, MECOM, ZMYM2, ZNF254, PTGR3, PTAR1, STAU2, SESN3, ZNF808, ZNF160, SMAD4, LCOR, MSI2, PTPN13, ARID2, PCMTD2, AP5M1, TRIM2, LNPEP, PAN3, ZBTB37, PURA, ZYG11B, ARHGEF12,
EFCAB13, ZNF33A, MGA, DOCK1, SNAPC3, ZNF252P, ZNF33B, SECISBP2L, PHKB, TMTC2, ICE2, UBE2W, WDFY3, NHLRC2, ZKSCAN1, ZNF652, VPS13C, RBL2, VWA8, UBXN2B, FAM117B, ZNF704, ZNF770, NHLRC3, MAP3K1,
BICRAL, ARHGAP5, FAM13B, FBXL17, ZNF441, UBE3A, ZNF680, NF1, MINDY2, PBX1, TBCEL, ZDHHC21, SENP6, ZNF611, BRAF, PARD6B, ELF2, ZNF12, ASH1L, PATJ, NFAT5, PLEKHA5, ZNF91, PGAP1, TRIM13,
ZNF81, RBM12B, TMEM245, PIK3C3, DNAAF9, CREBRF, RALGPS1, MAPK10, ZNF493, LONP2, PIKFYVE, ZFYVE16, RNF150, DENND1B, ZNF44, DENND4A, KLHDC10, RP11-255H23.2, CASD1, PCM1, BLTP1, USP34, GTF2I, ANKRD46, HIPK3,
ANK3, TNKS, ZNF124, ZNF776, DMAC2L, CNOT6L, CLASP2, RFX3, DNAJB14, ZFP62, TMEM106B, NEBL, TRIP11, MBTD1, KMT5B, ARID1B, TMED8, ZFP3, STX7, PCNX1, FGD4, MON2, SLX4IP, CBR4, TRIM38,
LRBA, CUL5, ZBTB10, RREB1, DMXL1, ZFP14, ZNF780B, SPPL2A, KMT2C, INO80D, ATE1, ZNF253, OGA, PUM2, UBXN7, RUFY3, OCLN, NCOA1, METTL25, BPTF, RAB11FIP2, ZNF417, VPS13D, LPP, DICER1,
MPPED2, EIF4EBP2, PLA2G12A, TBCK, BRD10, PELI2, PEX1, ZNF280D, ZNF564, AKAP9, VAV3, SPTLC2, BTBD7, AP000769.1, PIAS1, ZNF43, SPIDR, SMAD5, CERT1, INSR, LGR4, ATG2B, SPATA6, TNRC6B, SPATA13,
RALGAPA1, SNTB2, OXR1, ZNF700, CCSER1, ZNF148, ZNF83, VPS8, ERCC6L2, CCDC7, SYNRG, CCDC186, MED13L, ZNF106, DDX18P5, FNDC3A, USF3, ZNF561, COBLL1, RP11-632K20.7, ANKRD12, ZNF826P, CEP192, ARB2A, C2CD5,
ZC3H11A, TIA1, PPP1R9A, CLMN, PIAS2, LATS1, BCL2, SETBP1, YPEL2, SMG1, ZNF577, MYO6, JMY, FRY, KIDINS220, BBS9, CRBN, GPBP1L1, AQR, TENT2, OMA1, AEBP2, MAN1A2, PPP6R3, SOS1,
ZNF736, ZNF772, ZNF655, EXOC6B, MAP4K3, SNX14, TBL1XR1, FCHO2, SYNJ2BP, SLC16A7, SCAF8, KRIT1, ZNF708, ZDHHC2, LRRK2, ZNF236, FGL2, GDAP2, POC1B, ALG10B, ZNF626, FER, RSRP1, SORL1, VPS36,
TDRD3, INSYN2A, CARMIL1, BAZ2B, SIM1, ZNF780A, UBN2, POFUT3, KDM4C, EIF4B, DGLUCY, CHD6, DOP1A, ZNF623, ERBIN, FNTA, PLXDC2, ABI2, ZNF451, TET2, EIF4E3, SYNE1, TBC1D5, AK3, KRABD5
